Organism: Mus musculus
Source: ChIP-Atlas target genes
Method: ChIP-seq peaks within 1 kb of the transcription start site, averaged over public experiments; at most 1,000 genes are listed

Genes ranked by mean peak score (1000):
Nap1l5, Plagl1, Inpp5f, Nnat, Slc25a39, Mcts2, Nr2c1, Mapk4, Six1, Snurf, Snrpn, Ltbr, Tspan9, Fbp2, Impact, Tnnt3, Fcna, Kbtbd13, Usp29, Peg3, Epb41l5, Aasdh, Rap1gds1, Cltc, Aoc1l1,
Cldn7, Dppa1, Sumo1, Sfi1, Kmt2a, Dnajb6, Mest, Zc3hav1l, Zfp623, Ccnt1, Urgcp, Alpk3, Srarp, Nr6a1, Nacc1, Pla1a, Tpra1, Psen2, Zfp560, Sde2, Snai3, Il6ra, Rock2, Wrap53, Trp53,
Ucp2, Dph5, Pou5f1, Cwc22, Sdhaf2, Cpsf7, Tmem144, Spred1, Uap1, Trmt1l, Swt1, Sgce, Peg10, Smad4, Mon2, Det1, Rapgef3, Gpx1, Traf4, Sptbn1, Dok4, Sec24a, Nf1, Cd47, Rras2,
Usp6nl, Fhod1, Lpar1, Cdk20, Rbm47, Arih2, Ntn1, Hrh1, Xpo5, Polh, Tyro3, Cab39, Traf3ip2, Commd1, Rasgef1a, Bmp4, Septin11, Tes, Ino80c, Zrsr2-ps1, Ap1g1, Lrrc78, Dag1, Aldh3a2, Tnfaip3,
Ankrd1, Socs2, Plxnb2, Psmd3, Glul, Etv6, Trim80, Mtg1, Smg7, Tns3, Trmt1, Gpat3, Mrpl44, Adgrg6, Amt, Ackr3, Cdk12, Cpsf1, Hal, Picalm, Asb8, Vtcn1, Sprr2a3, Lamb2, Fkbp6,
Lnpep, Dab2, Aspg, Rcan1, Mvb12b, Accs, Zfp91, Lpxn, Ptprg, Prag1, Tjp2, Hsd17b11, Sprr2a2, Sprr2a1, Tlnrd1, Mesd, Naxd, Meis1, Tubb6, Wdfy1, Spty2d1, Bzw1, Nudt1, Klhl38, Slc6a7,
Scmh1, Mkx, Shc1, Plekhm1, Klf3, Mlycd, Kbtbd7, Sbf2, Ythdf1, Hmgxb3, Specc1, Myadm, Ubl3, Pierce2, Ccpg1, Igf2bp1, Ifngr1, Celsr1, Trib1, Pcyt1a, Myl4, Slco2a1, Trabd, Ndufs7, Nr1h3,
Sh2b2, Septin9, Taco1, Cyrib, Lims2, Lmo7, Cald1, Ccdc88a, Ddx18, Rabgef1, Nlrc3, Dynlt2a2, Dynlt2a3, Dot1l, Kdm5a, Drg2, Grb2, Mtf2, Srebf1, Vps37c, Rassf3, Tyw5, Maip1, Acsl4, Ccni,
2010109A12Rik, Xtbd1, Mmgt2, Lrrc75a, Agfg1, Zswim6, Hoxa3, Pabpc4, Lhfpl2, Htra2, Panx1, Fbxo42, Speg, Sparc, Dnajb1, Cdc14b, Ncbp3, Baz1b, Mrpl21, Ighmbp2, Nr4a1, Ulk2, Tex19.1, Pdpk1, Tcte3,
Trip12, Syne3, Fbxo36, Zcwpw2, Azi2, Dffb, Cep104, Kmt2d, Pemt, Pcgf5, Ralbp1, Adsl, Pml, Asmt, Gnas, Tcn2, Btrc, Cops8, Bmpr1a, Phf11d, Fblim1, Ubqln4, Lamtor2, Osbpl2, Pafah2,
Mfap2, Ccdc107, Ddah2, Btbd8, Plaur, Mfge8, Cyb5r2, Hexim2, Denr, Zfp738, Thbs4, Lpp, Ndst1, Snx18, Gpatch8, Ublcp1, Spry4, Stard3, Mideas, Ermardl1, Zbtb40, Slc30a2, Cfl1, Gdpd1, Arhgdib,
Dcp1a, Rrp15, Ddc, Pdss1, St3gal3, Uchl5, Ro60, Cep55, Mllt6, Cldn4, Igfbp6, Wdr36, Rbm39, Dock1, Kmt5b, Hunk, Ap5s1, Ermardl2, Stard10, Csf1r, Usp2, Itga3, B3gnt8, Mb, Depdc7,
Hjurp, A730008H23Rik, Cenpu, Ccdc126, Faf1, Vta1, Exosc6, Mdk, Lif, Srp19, Ubc, Haspin, Ttc32, Alad, Kmt2c, Cep120, Tinagl1, Per2, Esco1, Srsf1, Fer, Pla2g12a, Afmid, Ube2q1, Myo10,
Ttr, Dnajb12, Utp3, Spen, Samm50, Dus1l, Srsf9, Arl15, Ankrd40, Adprs, Zfp568, Slc7a5, Cystm1, Pcmt1, Lats1, Snx29, Dhrs13, Matcap1, Tbpl1, Nsfl1c, Hoxb9, Ptpn12, Src, Rmnd1, Ints6,
Dcph1, Adnp, Mrpl30, Mitd1, Parva, Mtmr14, Erf, Wdr45, Calm3, Tatdn3, Nsl1, Flcn, Azin1, Unc119b, Olr1, Rnf14, Sharpin, Maf1, Atp6v1h, Banp, Plin3, Ccng2, Ptp4a2, Rad54l2, B3gnt7,
Knop1, Iqck, Stx16, Nvl, Ddx20, Cecr2, Esrra, Eif1ad, Banf1, Tmem150a, Pex3, Adat2, Slc29a2, Tesk2, Nfkbiz, Gm829, Ermard, Ube2j2, Kansl3, S100a3, Ing1, Nfat5, 4930432M17Rik, Kdm3a, Tgif2,
C5ar2, Tln1, Dnaja1, Creb3, Ggact, Zdhhc5, Sdc4, Smad7, Mapk14, Sos2, Mef2a, Wdsub1, Vamp4, Actr3, Nop14, Grk4, Sft2d1, Yipf2, Timm29, Zdhhc6, Vti1a, Ppp1r8, Sepsecs, Slc25a47, Rsph3b,
Tcirg1, Erlin2, 9430015G10Rik, Pet117, Kat14, Tk1, Tbrg1, Tob2, Igf2, Ttyh3, Nudcd3, Slc12a5, Zfx, Pdlim1, Mrpl39, Gabpb1, Oxnad1, Dph3, Txnl4b, Dhx38, Pih1d2, Nkapd1, Tsc1, Msantd2, Yap1,
Septin2, Rpl10a, Pan3, Hdlbp, Creb5, Slc39a13, Pla2g12b, Gnb2, Zfp703, Fbxo15, R3hcc1l, Fignl1, Klhl18, Kif9, Dcaf10, Ifi205, Slc25a36, Tle6, Dmtn, Smarcd2, Trp53bp2, Rab29, Pnpla1, Zfp62, Gorasp2,
Brpf1, Rer1, Morn1, Phf12, Tmem214, Nuf2, Ehbp1l1, Smim13, Serpinb9c, Zfp213, Nrde2, Rraga, Grn, Cfap298, Mvd, Ptpn9, Gcnt1, Fam227b, Dtwd1, Tpr, Odr4, Nin, Top3b, Rpia, Sypl1,
Mtss2, Nppb, Bnip3l, Sco1, Crppa, Adprm, BC003965, Zfpm1, Oxsm, Prpsap1, Il1r2, Il17rb, Chdh, Zdbf2, Taf9, Spag9, Rad17, Ak6, Gpn3, Fam216a, Mrps18c, Helq, Herc3, Acaa2, Gapdh,
Znrf1, Nudt18, Trim71, Ist1, Frg2f1, Foxj3, Mrps23, Dhx33, Krt14, Nedd1, Gramd1b, Rhot1, Usp10, Ogt, Capn15, Rsad1, Sox13, Exoc6, Tent4a, Rhbdd3, Gtf3c3, Ewsr1, Eif4a1, Perp, Rpl26,
Rpl27, Shoc2, Bbip1, Ercc6l2, Cdc14a, Trim65, Gpc1, Fra10ac1, Etv4, Trp53i11, Pdcd4, Dpy19l4, Tfrc, Ssh1, Trmt10c, Tsen15, Zbtb7b, Phf19, Ubr4, Amotl2, Ctdp1, Retreg1, Itgb2, Tmem242, Sipa1l2,
Crem, Psma2, Mrpl32, Rubcn, Ddost, Adamts9, Mrpl12, Mageb16, Klf10, Fgd4, Rin1, Gadd45g, Atg16l1, Birc2, Ate1, Mrpl20, Elovl6, Tmco1, Parp1, Dstyk, Pbld2, Klhdc4, Hnrnph3, Tbc1d7, Pstpip1,
Zswim3, Tmem101, Acot8, Mcm7, Ap4m1, Gtf2b, Chmp6, Cog2, Avl9, Klhl9, Pip4p2, Timm22, Phax, Aldh7a1, Zmym6, Thumpd3, Zfp397, Hbp1, Nbn, Stat3, Rexo4, Gm13285, Pink1, Flt3, Tbx18,
Man2c1, Mrps33, Mdm4, Cerk, Sugp2, Cln8, Armc6, Stxbp4, Cox11, Timm13, Amd2, Amd1, Pafah1b2, Slc39a3, Xrcc5, Wnt11, Pramel12, Hmox1, Txnl4a, Naa12, Calr, Polr1has, Polr1h, 1700029F12Rik, Ccdc91,
Pla2g4f, Amdhd2, Nudt16, Nap1l4, Napg, Trp53rkb, Pou2f1, Pigo, Opa1, Cavin3, Rnf2, Rab3gap2, Cd55, Dedd, Heatr6, Snrpe, Ido2, Prdx1, Arfip1, Zfp148, Eapp, Crebl2, Cfap20, Zfp996, Pkig,
Tmco6, Arl4c, Atp5mc2, Ppil3, Nif3l1, Ugt1a5, Mob3b, Gp1ba, Rbl1, Ndufs3, Kif23, Kbtbd4, Ddx50, Stmn1, Vti1b, Fyttd1, Or9s15, Nuak1, Zfp335, Gmfb, Sema4d, Nedd8, Gmpr2, Fxyd5, Trmt2a,
Ranbp1, Kif21a, H2ax, Zfp707, Ift56, Slc7a7, Etv5, Grcc10, Pold3, Wdr25, Wars1, Psme3, Lemd1, Etv3, Echdc3, Ndrg3, Dgat1, Rbks, Babam2, Dedd2, U2surp, Mogat2, Siral2, Cnot8, P2rx4,
Atad2, Stag1, Gm13287, Nme1, Tfpi, Stat5a, Kcnn2, Zfp959, Prcc, Pigk, Irf2, Calu, Art4, Mpc1, Agap3, Rpl5, Glrx, Coq10b, Trim33, Mmachc, Dysf, Ccdc163, Axin2, Appbp2, Med23,
Kdm5c, Gabpb2, Ube2o, Unk, Gcnt2, Dennd6b, Tomm34, Cpsf4l, Jrk, Kdm5b, H3c6, Eif3d, Unc119, Rps3a1, Efcab14, Rom1, Lef1, Eml3, Epn3, Utp14b, Retreg2, Cnppd1, Acsl3, Depdc1b, Josd2,
Rgl2, Prss52, Zbtb18, Mterf4, Ubxn8, Rsph3a, Nprl3, Clpp, Ndufs2, Zfat, Dmap1, Nfyc, Zfp622, Ybey, Mcm3ap, Senp3, Rab21, Stx18, Trappc9, Rab33b, Bms1, Pcdh12, Kcnj8, Tmem229b, Psmd5,
Dync1i2, Dhx8, Ctdsp2, A4galt, Cdc27, Uqcrq, Tram1, Cmklr2, Zc3h6, Usp5, Coa8, Cdca3, Bag5, Slc16a1, Gamt, Spred2, Rbm15, Ttc4, Crocc, Pigc, 4930558K02Rik, Oga, Nr4a3, Trim41, Rnf138,
Cdan1, Phldb3, Atg101, Adam19, Ppip5k2, Gsdma3, Gin1, Cyp1b1, Zyx, Pacs2, Myh10, Tcf4, Misp3, Tomt, Lamtor1, Klhl20, Slc12a2, Lsm4, Gas7, Tbc1d2, Nt5dc3, Csnk1a1, Ccny, Tor1aip2, Tor1aip1,
Vwa5a, Myrf, Arih1, Vim, Map1b, Spink10, Fbxo38, Serpine2, Supt7l, Slc4a1ap, Psmb2, Itgb3bp, Efcab7, Matcap2, Fam151a, Ube2f, Ncoa4, H4f16, Garin1b, Slc2a3, Rnf125, Tbc1d19, Nup54, Nol7, Dpf3,
Usp3, Ubxn1, Zfp142, Rsbn1, Rpl29, Bcs1l, Supt16, Pmf1, Cbx1, Zfp119a, Surf6, Mfsd12, Gprc5a, Rdm1, Lrpap1, Dtnbp1, Rbm6, Thoc1, Gse1, Cdc42ep3, Ints10, Mex3c, Ikbip, Apaf1, Polr2a,
Pitpnm2, Zfp334, Tcea1, Smchd1, Fubp3, Zfp768, Bod1l, Atxn2l, Trap1, Psap, Neurl4, Luc7l, 2810408A11Rik, Ttll5, Erg28, Garin5a, Emc10, Rragc, Cpxm1, Rdh14, Ift46, Dnajc16, Rptor, Slc36a1, Nck2,
Arhgap9, Pus10, Atp1a1, Csf1, Eif4e, Nudt15, Plec, Snap47, Jmjd4, Ptpn6, Cct4, Sdad1, Hprt1, Akap10, Pttg1ip, Ndufab1, Mapk8ip1, Morf4l1, Tars2, Thbd, Sord, Sertad4, Efs, Acp2, Zmynd12,
Ppcs, Pigl, Ncor1, Gm13290, Gm13289, Fam149b, Ecd, Acap1, Tmem37, Thrap3, Slc9a1, Hells, Bcl6, Timm21, Ezh2, Naa38, Dynll2, Cyb5d1, Ssbp1, Ppp4r3b, Tomm40, Cdk5, Ppp1r15b, Rnf185, Ube2d1,
Rybp, Elmo1, Susd1, Dusp13, Sirt6, Ctbp2, Ankrd24, Agk, Ncln, Zc3hav1, Srrm1, Tjp3, Zfp655, Sh3glb1, Ppp1r12b, Smarcd1, Tmem222, Foxf1, Trim2, Spdl1, Glrx5, Eif4a3, Zcchc2, Diaph1, Esyt2

Factor: Tbl1x (transducin beta like 1 X-linked)
